# Acatalasemia

Organism: Homo sapiens
Source: Enrichr library Rare Diseases AutoRIF Gene Lists
Set type: genes associated with a disease
Resource: https://amp.pharm.mssm.edu/geneshot/

Genes (31):
- SELL (selectin L)
- F2 (coagulation factor II, thrombin)
- TYR (tyrosinase)
- HP (haptoglobin)
- HSD17B4 (hydroxysteroid 17-beta dehydrogenase 4)
- STAR (steroidogenic acute regulatory protein)
- AGT (angiotensinogen)
- TLR4 (toll like receptor 4)
- CD4 (CD4 molecule)
- SCD (stearoyl-CoA desaturase)
- AAAS (aladin WD repeat nucleoporin)
- CCL4 (C-C motif chemokine ligand 4)
- TF (transferrin)
- MIP (major intrinsic protein of lens fiber)
- GAN (gigaxonin)
- FAS (Fas cell surface death receptor)
- TGFB1 (transforming growth factor beta 1)
- MPO (myeloperoxidase)
- G6PD (glucose-6-phosphate dehydrogenase)
- EHHADH (enoyl-CoA hydratase and 3-hydroxyacyl CoA dehydrogenase)
- TERT (telomerase reverse transcriptase)
- CYP2E1 (cytochrome P450 family 2 subfamily E member 1)
- TNF (tumor necrosis factor)
- RHO (rhodopsin)
- NFKBIA (NFKB inhibitor alpha)
- DENND2B (DENN domain containing 2B)
- CBS (cystathionine beta-synthase)
- GPX1 (glutathione peroxidase 1)
- ESD (esterase D)
- CCN2 (cellular communication network factor 2)
- GAL (galanin and GMAP prepropeptide)
